NHLRC2
Homo sapiens, miEAA, miRTarBase mature

microRNAs (86):
- hsa-let-7a-5p
- hsa-let-7b-5p
- hsa-let-7c-5p
- hsa-let-7d-5p
- hsa-let-7e-5p
- hsa-let-7f-5p
- hsa-let-7g-5p
- hsa-let-7i-5p
- hsa-miR-1273h-5p
- hsa-miR-1468-3p
- hsa-miR-1827
- hsa-miR-193b-3p
- hsa-miR-202-3p
- hsa-miR-217-5p
- hsa-miR-219b-3p
- hsa-miR-302f
- hsa-miR-30b-3p
- hsa-miR-30c-1-3p
- hsa-miR-30c-2-3p
- hsa-miR-3122
- hsa-miR-339-5p
- hsa-miR-3689a-3p
- hsa-miR-3689b-3p
- hsa-miR-3689c
- hsa-miR-374c-5p
- hsa-miR-383-3p
- hsa-miR-3913-5p
- hsa-miR-4418
- hsa-miR-4421
- hsa-miR-4424
- hsa-miR-4458
- hsa-miR-4500
- hsa-miR-450a-1-3p
- hsa-miR-4524a-3p
- hsa-miR-4668-3p
- hsa-miR-4722-5p
- hsa-miR-4775
- hsa-miR-484
- hsa-miR-509-3-5p
- hsa-miR-509-5p
- hsa-miR-548ac
- hsa-miR-548ae-3p
- hsa-miR-548ah-3p
- hsa-miR-548aj-3p
- hsa-miR-548aj-5p
- hsa-miR-548am-3p
- hsa-miR-548aq-3p
- hsa-miR-548aw
- hsa-miR-548bb-3p
- hsa-miR-548d-3p
- hsa-miR-548e-5p
- hsa-miR-548f-5p
- hsa-miR-548g-5p
- hsa-miR-548h-3p
- hsa-miR-548j-3p
- hsa-miR-548x-3p
- hsa-miR-548x-5p
- hsa-miR-548z
- hsa-miR-5580-3p
- hsa-miR-5699-3p
- hsa-miR-590-3p
- hsa-miR-593-3p
- hsa-miR-633
- hsa-miR-6513-5p
- hsa-miR-655-3p
- hsa-miR-6731-5p
- hsa-miR-6732-3p
- hsa-miR-6768-5p
- hsa-miR-6776-3p
- hsa-miR-6779-5p
- hsa-miR-6780a-5p
- hsa-miR-6788-5p
- hsa-miR-6796-3p
- hsa-miR-6807-3p
- hsa-miR-6808-5p
- hsa-miR-6818-3p
- hsa-miR-6835-3p
- hsa-miR-6878-5p
- hsa-miR-6893-5p
- hsa-miR-6895-3p
- hsa-miR-7977
- hsa-miR-8063
- hsa-miR-8085
- hsa-miR-887-5p
- hsa-miR-940
- hsa-miR-98-5p
